PMC10290283-biol-2022-0622-sm3.pdf-76-BCL11B BCL11B
Homo sapiens, Enrichr library Rummagene transcription factors

Study: PMC10290283
Set type: gene sets mined from supplementary tables of open-access papers
Resource: https://rummagene.com/

Genes (38):
- AOC2 (amine oxidase copper containing 2)
- BCAN (brevican)
- CEP78 (centrosomal protein 78)
- CFAP418 (cilia and flagella associated protein 418)
- CLK4 (CDC like kinase 4)
- CLXN (calaxin)
- CTNNA3 (catenin alpha 3)
- DUSP10 (dual specificity phosphatase 10)
- DUSP3 (dual specificity phosphatase 3)
- EFCAB9 (EF-hand calcium binding domain 9)
- ELAVL1 (ELAV like RNA binding protein 1)
- ELFN2 (extracellular leucine rich repeat and fibronectin type III domain containing 2)
- FAM111A (FAM111 trypsin like peptidase A)
- FAM204A (family with sequence similarity 204 member A)
- FIBCD1 (fibrinogen C domain containing 1)
- GABRA3 (gamma-aminobutyric acid type A receptor subunit alpha3)
- GAREM1 (GRB2 associated regulator of MAPK1 subtype 1)
- GINS3 (GINS complex subunit 3)
- HUS1 (HUS1 checkpoint clamp component)
- LAMTOR4 (late endosomal/lysosomal adaptor, MAPK and MTOR activator 4)
- LIN7C (lin-7 cell polarity scaffold C)
- MAN2B1 (mannosidase alpha class 2B member 1)
- MCM7 (minichromosome maintenance complex component 7)
- MIER3 (MIER family member 3)
- MON1A (MON1 vesicular trafficking associated A)
- OPALIN (oligodendrocytic myelin paranodal and inner loop protein)
- PARP12 (poly(ADP-ribose) polymerase family member 12)
- PCDHGA8 (protocadherin gamma subfamily A, 8)
- PLXNA4 (plexin A4)
- PON2 (paraoxonase 2)
- PRKCE (protein kinase C epsilon)
- RREB1 (ras responsive element binding protein 1)
- SPACDR (sperm acrosome developmental regulator)
- SRRM3 (serine/arginine repetitive matrix 3)
- TEC (tec protein tyrosine kinase)
- UQCRQ (ubiquinol-cytochrome c reductase complex III subunit VII)
- URB2 (URB2 ribosome biogenesis homolog)
- ZFPL1 (zinc finger protein like 1)
